# GO0050660 flavin adenine dinucleotide binding

Organism: Rattus norvegicus
Source: miEAA, miRWalk GO mature

microRNAs (1):
- rno-miR-7a-5p
